microRNA set: GO0000502 proteasome complex
Species: Homo sapiens
Database: miEAA, miRWalk GO mature

microRNAs (99):
hsa-miR-196a-5p, hsa-miR-760, hsa-let-7a-5p, hsa-miR-221-3p, hsa-miR-149-5p, hsa-miR-373-3p, hsa-miR-301a-3p, hsa-let-7e-5p, hsa-miR-125b-5p, hsa-miR-769-3p, hsa-miR-183-5p, hsa-miR-106b-5p, hsa-miR-214-3p, hsa-miR-27b-3p, hsa-miR-877-5p, hsa-miR-222-3p, hsa-miR-378a-3p, hsa-miR-23a-3p, hsa-miR-421, hsa-miR-122-5p, hsa-miR-484, hsa-miR-320a-3p, hsa-miR-15b-5p, hsa-miR-25-3p, hsa-miR-26b-5p,
hsa-miR-96-5p, hsa-miR-193b-3p, hsa-miR-185-5p, hsa-let-7g-5p, hsa-miR-20a-5p, hsa-miR-155-5p, hsa-miR-26a-5p, hsa-miR-30c-5p, hsa-miR-346, hsa-miR-92a-3p, hsa-miR-34a-5p, hsa-miR-769-5p, hsa-miR-378a-5p, hsa-miR-1226-3p, hsa-miR-324-5p, hsa-miR-423-5p, hsa-let-7c-5p, hsa-miR-215-5p, hsa-miR-331-3p, hsa-miR-940, hsa-miR-423-3p, hsa-miR-744-5p, hsa-miR-93-5p, hsa-miR-200a-3p, hsa-miR-106a-5p,
hsa-miR-16-5p, hsa-miR-1303, hsa-miR-15a-5p, hsa-miR-93-3p, hsa-miR-23b-3p, hsa-miR-361-5p, hsa-miR-100-5p, hsa-miR-98-5p, hsa-miR-18a-5p, hsa-miR-192-5p, hsa-miR-30e-3p, hsa-miR-10b-5p, hsa-miR-935, hsa-miR-30e-5p, hsa-miR-18a-3p, hsa-miR-99a-5p, hsa-miR-425-5p, hsa-miR-375-3p, hsa-miR-877-3p, hsa-miR-615-3p, hsa-miR-17-5p, hsa-miR-204-5p, hsa-miR-29c-3p, hsa-miR-30a-5p, hsa-miR-24-3p,
hsa-miR-324-3p, hsa-miR-296-3p, hsa-miR-124-3p, hsa-miR-197-3p, hsa-miR-132-3p, hsa-miR-1229-3p, hsa-miR-191-5p, hsa-miR-1180-3p, hsa-miR-19b-3p, hsa-miR-361-3p, hsa-let-7b-5p, hsa-miR-455-3p, hsa-miR-210-3p, hsa-miR-92b-3p, hsa-miR-1236-3p, hsa-miR-10a-5p, hsa-miR-142-3p, hsa-miR-186-5p, hsa-miR-1-3p, hsa-miR-1296-5p, hsa-miR-1301-3p, hsa-miR-219a-5p, hsa-miR-7-5p, hsa-miR-342-5p
